# REACTOME_BILE_ACID_AND_BILE_SALT_METABOLISM

Organism: Mus musculus
Source: MSigDB 2026.2.Mm, Reactome pathways

Bile acid and bile salt metabolism

Members (49):
- Abcb11 (ATP-binding cassette, sub-family B member 11)
- Abcc3 (ATP-binding cassette, sub-family C member 3)
- Abcd3 (ATP-binding cassette, sub-family D member 3)
- Acot8 (acyl-CoA thioesterase 8)
- Acox2 (acyl-Coenzyme A oxidase 2, branched chain)
- Akr1c12 (aldo-keto reductase family 1, member C12)
- Akr1c13 (aldo-keto reductase family 1, member C13)
- Akr1c14 (aldo-keto reductase family 1, member C14)
- Akr1c18 (aldo-keto reductase family 1, member C18)
- Akr1c19 (aldo-keto reductase family 1, member C19)
- Akr1c20 (aldo-keto reductase family 1, member C20)
- Akr1c21 (aldo-keto reductase family 1, member C21)
- Akr1c6 (aldo-keto reductase family 1, member C6)
- Akr1cl (aldo-keto reductase family 1, member C-like)
- Akr1d1 (aldo-keto reductase family 1, member D1)
- Alb (albumin)
- Amacr (alpha-methylacyl-CoA racemase)
- Baat (bile acid-Coenzyme A: amino acid N-acyltransferase)
- Ch25h (cholesterol 25-hydroxylase)
- Cyp27a1 (cytochrome P450, family 27, subfamily a, polypeptide 1)
- Cyp39a1 (cytochrome P450, family 39, subfamily a, polypeptide 1)
- Cyp46a1 (cytochrome P450, family 46, subfamily a, polypeptide 1)
- Cyp7a1 (cytochrome P450, family 7, subfamily a, polypeptide 1)
- Cyp7b1 (cytochrome P450, family 7, subfamily b, polypeptide 1)
- Cyp8b1 (cytochrome P450, family 8, subfamily b, polypeptide 1)
- Fabp6 (fatty acid binding protein 6)
- Hsd17b4 (hydroxysteroid (17-beta) dehydrogenase 4)
- Hsd3b7 (hydroxy-delta-5-steroid dehydrogenase, 3 beta- and steroid delta-isomerase 7)
- Ncoa1 (nuclear receptor coactivator 1)
- Ncoa2 (nuclear receptor coactivator 2)
- Nr1h4 (nuclear receptor subfamily 1, group H, member 4)
- Osbp (oxysterol binding protein)
- Osbpl1a (oxysterol binding protein-like 1A)
- Osbpl2 (oxysterol binding protein-like 2)
- Osbpl3 (oxysterol binding protein-like 3)
- Osbpl6 (oxysterol binding protein-like 6)
- Osbpl7 (oxysterol binding protein-like 7)
- Osbpl9 (oxysterol binding protein-like 9)
- Rxra (retinoid X receptor alpha)
- Scp2 (sterol carrier protein 2, liver)
- Slc10a1 (solute carrier family 10 (sodium/bile acid cotransporter family), member 1)
- Slc10a2 (solute carrier family 10, member 2)
- Slc27a2 (solute carrier family 27 (fatty acid transporter), member 2)
- Slc27a5 (solute carrier family 27 (fatty acid transporter), member 5)
- Slc51a (solute carrier family 51, alpha subunit)
- Slc51b (solute carrier family 51, beta subunit)
- Slco1a4 (solute carrier organic anion transporter family, member 1a4)
- Slco1b2 (solute carrier organic anion transporter family, member 1b2)
- Stard5 (StAR related lipid transfer domain containing 5)

Exact source: R-MMU-194068
